Paired transcription factors (PRDTF)
Drosophila melanogaster, FlyBase gene groups

Identifier: FBgg0000738
Parent terms: subgroup of Helix-turn-helix transcription factors (HTH)
Child terms with annotated genes: Paired homeobox transcription factors (PRDH) (7); Paired domain transcription factors (PRD) (3)

Paired homeobox transcription factors (PRDH) (7):
- ey (eyeless)
- eyg (eyegone)
- gsb (gooseberry)
- gsb-n (gooseberry-neuro)
- prd (paired)
- toe (twin of eyg)
- toy (twin of eyeless)

Paired domain transcription factors (PRD) (3):
- sv (shaven)
- Poxm (Pox meso)
- Poxn (Pox neuro)
